PD231272
Homo sapiens, Probes & Drugs

Targets (4):
- NPC1 (NPC intracellular cholesterol transporter 1): biochemical pActivity 6.3
- MAPK1 (mitogen-activated protein kinase 1): biochemical pActivity 5.0
- RAB9A (RAB9A, member RAS oncogene family): biochemical pActivity 6.35
- MAPT (microtubule associated protein tau): biochemical pActivity 4.85
